Relations of Homo sapiens RSPRY1 in MSigDB transcription factor motif sets, through Pathway Commons

RSPRY1 has its expression controlled by ARNT; EGR1; EGR4; ELK1; GABPA; GABPB2; HNF4A; IL10; LEF1; MAX; MEIS1; MYC; SREBF1; STAT4; TGIF1; ZIC1.